# RNA polyadenylation (GO:0043631)

Organism: Caenorhabditis elegans
Source: WormEnrichr library GO Biological Process GeneRIF
Set type: genes linked to the term through PubMed papers that mention both

Genes (23):
- ccf-1 (CCR4-NOT transcription complex subunit 7)
- cpb-1 (Cytoplasmic polyadenylation element-binding protein 1)
- cpb-3 (Cytoplasmic polyadenylation element-binding protein 3)
- daf-4 (Cell surface receptor daf-4;Serine/threonine-protein kinase receptor;receptor protein serine/threonine kinase)
- dapk-1 (Death-associated protein kinase dapk-1;non-specific serine/threonine protein kinase)
- daz-1 (DAZ protein 1)
- fbf-1 (Fem-3 mRNA-binding factor 1)
- fbf-2 (Fem-3 mRNA-binding factor 2)
- gld-1 (Female germline-specific tumor suppressor gld-1)
- gld-2 (Poly(A) RNA polymerase gld-2;polynucleotide adenylyltransferase)
- gld-3 (Defective in germ line development protein 3)
- gld-4 (Poly(A) RNA polymerase gld-4)
- let-7 (ncRNA)
- lin-41 (Protein lin-41)
- neg-1 (Negative Effect on Gut development)
- oma-1 (CCCH-type zinc finger protein oma-1)
- oma-2 (CCCH-type zinc finger protein oma-2)
- pinn-1 (Peptidyl-prolyl cis-trans isomerase)
- pos-1 (RNA-binding protein pos-1)
- rnp-8 (RRM domain-containing protein)
- smg-8 (Nonsense-mediated mRNA decay factor SMG8)
- ssup-72 (RNA polymerase II subunit A C-terminal domain phosphatase ssup-72)
- sydn-1 (Synaptic defective enhancer 1)
